PRMT1 (protein arginine methyltransferase 1) (part 2 of 3)
Homo sapiens, TFLink, small- and large-scale evidence

Targets, continued:
MYC, PRRC2B, SEPTIN10, PPOX, ASIC1, CRYZL1, KRABD2, SNX30, SOWAHC, TUBG1, PRKAB1, TRIM3, KCNK1, MGAT5, RGS2, EEA1, HSD17B2, MIS12, SNCA, PIK3CB, PIGC, SHMT1, SPAG16, LTO1, PLEKHA3,
TMEM117, SWAP70, SLC9A8, FUT4, ZNF688, IL10RA, IFT52, TTC39C, MIF4GD, GOLM1, FAM222A, SLX9, PSMB4, PROSER2, DPY30, CHMP2A, ZNF77, COL2A1, PTPRC, FBXO5, IRS2, MSRB1, SLX4, SLC35A4, ZNF703,
MTF2, S100A5, TXN2, BTF3L4, MYPOP, INTS2, TGDS, AKR1C1, EIF3B, TGFBR2, NOL3, ANKEF1, RNF185, SPAST, RNF216, ADAT1, ZNF391, VAMP5, NEK11, TSC1, NIPAL2, INSIG1, MEAK7, SLC35D4, NAA60,
GTF2H1, ADSS2, TTLL12, RAD54L, NRP1, ALG10B, ZNF449, VKORC1, NYAP1, SMIM12, CC2D2A, RBMS2, HDAC7, GON4L, CHD2, CYB5D1, TXNL4B, EP400, IRF3, NABP1, ZNF789, INO80B, KLC4, WNT2B, TBL2,
UQCC5, ADAM10, MTCH1, CD2AP, GLI3, PRPF8, MYBL2, KDM5C, SEC16A, BLOC1S6, TMEM182, PCCA, ITFG2, ASCC1, LY6K, SLC26A6, ATP5PO, BHLHE40, TAP1, SEC14L5, TUSC1, BPTF, CHN2, ZBTB41, MYCN,
MORN1, FBXO3, POLR3GL, SAFB2, CROT, CCDC61, RIOX1, SLC6A15, SGTA, STXBP3, ENY2, FGD4, UBE2R2, ARID4A, FXYD3, NPTN, ATAD3B, CENPF, RCHY1, GID4, PTEN, MRPL22, VRK3, COX19, DCBLD1,
KRT15, CALU, STAB2, SIVA1, ST3GAL4, FH, CFAP99, ARFGAP1, TTI1, ERBB2, SREBF1, ATF7-NPFF, MBOAT1, EXOSC6, ODF2, STX16, SET, KYAT3, ATXN7L1, SIRT5, DAAM1, BLZF1, VSIG10L, RBM3, IGFL4,
FKBP9, FKBP4, ZNF765, ARTN, IGF2BP3, URM1, DNAJC19, GRIP1, CRHR1, IPO13, BBIP1, ASTE1, WDR74, SLC16A1, BRD8, UQCR10, EPPK1, RLIG1, ZNF575, ZNF766, STEAP1B, MLXIP, RAB5IF, ARHGEF12, L2HGDH,
LARP1B, NTPCR, MAP3K7CL, FAAP100, TRMT112, TATDN2, DAW1, LCMT1, ZNF16, MRPL53, SYDE2, KRAS, BCL9, CASP7, VWA5A, BACH1, MAP1LC3B, CFAP251, CDAN1, CNPY4, KATNA1, CNIH3, ASNS, BRD4, STRN3,
HAUS1, RRAGC, WDR46, SYPL1, MAP2K1, SCEL, HACD4, RBBP6, NAMPT, ARHGAP28, LGALS3BP, KCNQ4, NFAT5, TMEM120A, NUTF2, CORO7-PAM16, ANKRD65, DDOST, NDUFAF5, IREB2, ZNF781, MYO18A, TLE6, HOXA9, CLUH,
ECH1, ATP13A2, MAPDA, PAIP2B, MAPKAP1, DNAJC16, ZNF141, CITED2, PTPN18, ARHGEF16, LGALS9, CALB2, HSPA1L, NF2, SF1, EIF2B4, TMEM184C, EDEM3, FLII, HNRNPD, RAPGEF6, FAAH, TMEM35B, ARHGAP17, COL1A2,
SSB, ZNF625, TMED2, CDK8, EFTUD2, ZNF304, STRN, PLK3, CLTC, COX7B, ACTN3, ZNF764, CNIH2, ZNF132, RP9, SPATA12, VAC14, VTCN1, TRIM21, TMEM217, SEC22B, SATB1, C8orf58, MRFAP1L1, POLR1B,
NIF3L1, EXTL1, AFTPH, TMEM37, DRC10, MRPL13, SACK1F, MRPL50, PHLDB1, NUP188, LETM1, CASP4, ALG11, TAFA2, METTL26, BDH2, ANAPC13, RAVER2, MPRIP, ALDH1B1, PRMT6, FRS3, DHRS13, DDX50, CDIN1,
H2BC4, ASXL2, STK11IP, TBC1D22B, FOXO4, POR, FSTL3, KIFAP3, CTDSP2, IARS2, LMAN2, RICTOR, UBQLN1, BUD13, CRB3, HDAC8, TULP3, CDK17, SLC25A21, NISCH, TSFM, DNAJB12, RAB8B, TAF8, C17orf107,
ZNF397, CNGA4, POP4, UBR5, KLF6, LYRM4, STK24, FKBP15, NUP50, HIRA, DPM1, MSH5, TMEM41A, ADAMTSL5, AKAP10, USP17L24, ZNF607, SFN, PIGV, SLC9A1, FBXO41, IMPDH2, PRSS16, FAM120AOS, USP33,
CCDC102B, ITPKC, RESF1, UGGT1, LARS2, PRRT3, RIPOR1, TSPAN19, ZHX1-C8orf76, RTN3, GRB7, S100A10, ZNF26, MYO15A, KLHL12, ZFAND3, NR4A2, PCBP1, VDAC1, MRPS35, SPATA17, RNF217, OSBPL2, GPR108, ELMO2,
SF3B5, DDA1, TOGARAM2, TTC14, CHFR, CHUK, RALGAPB, EIF3L, CNOT4, INPP5F, DEDD, LMNTD2, TRAPPC3L, GNAI2, CYSTM1, PTPN21, SLC25A35, CHMP1B, GTF2E2, CACNG2, ESD, SMG6, GLRX3, CSE1L, CYB5R4,
IFT43, ATP6V0E1, PDCD2L, ANKRD37, DYRK2, GUCD1, TSG101, PARP16, UQCC6, COQ6, IL6ST, RAG1, SPOCK1, ABCB10, SIPA1L2, EPB41L2, PPM1K, CDK5RAP1, TMTC2, FSAF1, JMJD6, KDM6A, ZNF558, MED21, POFUT2,
PEBP4, CHRNB4, TRIM29, HPF1, ZFP90, USP18, CTSB, OAS3, KRTCAP2, SLC35A3, KLRK1, ANO8, YME1L1, MRPL24, ILK, CSRNP1, DZIP1, ARFGEF2, KMT2B, RELL2, AP1M1, SBF2, UQCRH, UNC5CL, ANKLE2,
ZAR1L, ZNF444, LRIG2, ZNF202, NOP56, E2F4, SUPV3L1, MROH8, MADD, USHBP1, PTMS, NEMF, GRAMD1B, TTLL5, JMJD4, GAD1, AMD1, WDR1, ASB5, ITIH4, SLC36A1, MAFF, VIPAS39, RAB3C, NAE1,
IQCC, SH3BGRL3, C1QL4, TUBGCP5, TGFB1, CCNB1, METTL16, PSMC1, COL5A2, MYDGF, KIF18A, ITGB1BP2, ERI1, NFKBIZ, EPS8, ACTBL2, CEP162, MRPS12, ZNF782, LAPTM4A, RPL30, OTUD7B, MRPL17, ATF7IP, TTC21B,
NDUFV3, MFSD8, BBS1, PCBD2, GZF1, SH2B1, SUSD6, NXPE3, UTP14A, ZBTB38, NAPEPLD, BAK1, ZNF573, BRCA2, LNP1, POLR2B, NBN, PLCD3, STMN3, ALDH7A1, USP47, UQCR11, SH3GLB1, SFTPC, NHLRC3,
USP4, NME7, SZRD1, LOC100505841, INTS6, OR6C70, POLR2K, LEPROT, GIT1, PPP1R12C, ZNF432, ATP23, FBXO31, ANTXR1, DBNL, EHD4, SF3B2, NUCLEOLIN, ADGRV1, ZNF346, ZNF846, RPS11, TNRC6C, DARS1, TIMM13,
ABHD17B, ASH2L, UBE2E3, SGTB, RTL6, ELN, MIMS1, AP1S3, IQCH, AKIRIN1, HOXC13, SHLD2, UTS2B, BUB1B, SMC2, PFKFB2, FCRLA, CDK11B, PLLP, ADRM1, MFSD6, ZBTB21, FZD1, EIF2B1, ADGRG5,
TEX55, ELAVL1, PLEKHA5, SINHCAF, ZNF576, ITGB2, ANGEL1, RAD17, RALGDS, ZMYND15, DKK1, TLE4, CDKN1C, S100A11, DNAJA3, RANBP9, EZR, NDUFB5, C2orf78, INAFM1, IFIH1, BLM, ERVK3-1, WDFY2, KPNA1,
CEP76, POLR3A, TRMT61A, SDCCAG8, MYL12B, ZNF354B, SLFN5, IFNAR1, ANKMY2, ANAPC1, COQ10B, RNGTT, FZD2, ZMIZ2, TBC1D19, C4orf46, EPHX3, TMEM170A, PKIB, SEC31A, IP6K1, SLC30A5, ACTR2, FURIN, WDR12,
PNP, PLPP3, N4BP2L2, YLPM1, RDH11, MCUR1, NOVA2, KLF7, RPS12, ATP5MC2, CRABP2, CREB3L4, NSG2, UBOX5, NUFIP1, TRIP6, ZNF41, ZFP42, RIC8A, FDXR, SLC39A6, LMNA, MAP3K1, ZNF692, GIPC2,
PMPCB, ETV6, AUNIP, USP53, KNL1, TMEM160, RTF2, TIAM1, MTA2, WNK4, TXNRD1, NSA2, ISCA2, TIPE2, PLEKHH3, PRKCE, POLR2E, NOP2, EIF1, KAT14, MICU2, INPP5A, ARHGDIA, ABHD2, SENP7,
CSMD3, MYO9A, KIF14, SSUH2, SLCO4A1, RBM6, ZNF511, HEXD, SLC25A10, EIF4G1, MGRN1, MRPS10, CHRM4, DDX31, MORN4, UCP2, NSUN6, NEU1, MPHOSPH6, SLC2A12, NANOS3, SMAD3, RAPGEF2, CYTH2, PRKD2,
RUFY3, RUMY1, RNF215, ARL2, CPEB4, SF3B6, CD22, NCSTN, ZNF879, PSKH2, RBM33, FEN1, ANKFY1, ULBP1, ZNF282, ZNF510, TM4SF1, SRSF2, DOP1A, TMEM9B, POLB, FA2H, SGK1, DOCK5, DEPDC5,
FUT8, MAPK8, CCDC14, CGB7, RRP1, GEM, BCAS3, RABGAP1, VAT1, AIFM1, SPEG, TCHP, MYOM3, EID3, MTLN, DTNB, MYCBP, GMPR, TPX2, OMG, PGLS, DTX3L, SLC9A9, ZNF827, EPB41L1,
MRO, PSMD14, SVIL, FAM120B, GNB1, TTC4, P4HB, IGLV9-49, RASSF2, RXFP1, PIAS3, DGKG, MTERF1, IMP3, ZNF793, CCNG2, CCNC, ATP8B4, TFAP2C, HMGA2, C11orf71, THAP11, CCDC40, SLC7A11, TNFAIP3,
PTP4A2, LIMS2, AP2B1, F2RL2, ZNF668, CSRP1, ABI1, XKR6, CHAC2, TUBA4B, DPP8, SEL1L3, CRAT, UBA1, TRIP12, SHF, SETD6, DNASE2, CNBD2, ACTR3C, PPP2R5A, MRPL20, SHOC1, ATAD3A, C6orf141,
THAP6, BAALC, H2AC20, KDM5A, EFHB, E2F3, ADAMTS19, MFAP2, ACAP1, NPL, SLC38A9, ARFGAP2, CLHC1, SMPD4, SPOCD1, HSPB1, ALDH2, RNASET2, WBP1, PSMD5, PTRHD1, CACNA1D, CCDC102A, VSIG10, SYNJ2BP-COX16,
ATP6V0B, DNAJC24, LIPG, CD55, TUBGCP3, PEX13, MTAP, RCOR2, CEMIP, LPIN1, ARHGAP45, PKD1L2, ACADVL, THAP10, GSDMC, SPCS3, TYMS, TOE1, SPART, STAG3, QPCTL, TRBV20OR9-2, RBM25, CASK, TRIM28,
MPI, TRIM33, TTC6, SOCS7, EIF4A1, USP36, TCEA1, CAMKMT, WRAP73, ATG14, S1PR4, DRC9, PSKH1, PALM, CFAP276, GSTZ1, SUMO2, NET1, PCDHGA12, ICAM5, SEMA3B, CDC42SE1, NUDT8, RASAL2, DISC1,
DHRS11, SCAMP4, MDGA1, ZSWIM7, IKBKG, SLFN12, C9orf85, PAN2, BRD3, SENP5, MARCHF4, CEPT1, CHD3, CSRNP3, CRYZ, USP32, B3GALT6, TCF25, PCP4, POU2F1, ANGEL2, KIF1C, TGFB3, KLHL24, DOCK2,
NAA35, RNF207, PRKCSH, CCDC97, H2BC26, VAMP1, CAMTA2, LIN7C, SLC18B1, ZBTB20, TRUB1, BANK1, SLC38A2, MRPL36, BAG6, PARP2, ANKRD24, AP1B1, CCNH, CDC23, MMP11, PLCG1, GALNT4, RPL35A, MRPS22,
ANKRD34A, MIX23, SACK1G, DMAP1, NOTCH1, SLC35B2, SCAF8, ANAPC5, BAP18, GRN, OCEL1, PLPP6, PAIP1, PRKAG1, FAHD1, DGKZ, TPRN, ST13, FBXO28, LRP5, KLHL2, OLR1, PEX10, DKFZp434P228, CRLF1,
MEI1, SCN2A, BET1, DHX16, ARF1, GPNMB, IL23A, ELP6, PHAF1, NDUFA11, RAB21, ZNF394, VPS13D, AGBL2, CRLS1, PIGBOS1, UBP1, DHX35, C12orf76, SGSM2, TSPAN1, SMOC1, EXD1, KHDRBS1, PLEKHG6,
SPOPL, USP10, MKRN2OS, PGS1, FTSJ3, FOXP2, RPL32, HDAC3, SPEF2, LIMD1, KLK6, NDUFS6, COX5B, TTC39A, TSTD2, CASZ1, TBKBP1, NDUFAF8, AMPD3, ACAD9, SERTAD3, SEC24B, IFI35, PELI3, JUNB,
ATXN7L3, DET1, PCNX2, ZNF577, LDHA, NENF, GSTP1, SNX27, STRIP2, BAZ2B, DGUOK, MLLT10, HS2ST1, PLG, IGF2R, RPL8, ILF2, IPPK, NBPF26, PRDM7, MCCC2, RABGGTA, TAGLN, LIME1, NOXO1,
HDAC5, ARK2N, SLC25A44, ENPP1, CFAP53, TRIM6, KIF23, SH3YL1, SACK1E, RPP30, CYP4B1, BOP1, CENPB, AOAH, PPM1M, KRTAP4-9, PKD2L2, MBOAT7, ANKRD11, CRY2, CCDC77, CERCAM, ATP5F1A, EFCAB11, CCNE2,
TMEM79, TSLIG3C, TBP, BPNT1, GMPS, NDUFAF2, TRAPPC5, ST7, METTL14, MPND, ARB2A, GOLGA5, EXPH5, CLP1, EIF3E, RCC1, ZBTB40, COQ8B, FRG1, EIF3I, IL17RD, MKI67, TRABD2B, MTRFR, XRRA1,
PTGER4, RHBDL1, GTF2F1, RCAN3, KCTD6, MAP7, CIB4, UCK2, NUP42, DEMA1, ZNF491, TCP11L2, INTS5, TIGD7, CCT3, PPP1R3C, UBE2B, SIRAL2, CRKL, NEURL2, GPRC5B, SEMA7A, TRDMT1, TMUB1, UNC119,
TNFRSF10A, SERF2, KCNS3, TMEM25, DUS3L, OCIAD1, DAGLA, KNTC1, ITGA9, AGBL3, RBM15B, CAMK2N1, KPNA6, EEF1E1, TXNL1, NOC3L, CLEC9A, TCTN1, NACC1, MYZAP, TRAK1, CHRNE, RBIS, DGLUCY, APMAP,
MTRF1L, ANKRD36C, WDR62, MTO1, TBC1D13, EID2, API5, SLC33A2, SLC25A33, UNKL, TNFRSF10C, PITX2, TAS2R1, ARNT2, SLC45A4, TMEM60, MAP3K13, ANKRD36, CD82, UTRN, RPS9, HR, STON2, KLHDC10, LLGL2,
RGS10, NR1D1, NECAB3, CHD7, ZNF671, PSMB6, CEP41, ANKRD13C, HNRNPUL2, METTL25B, DOCK4, ZMYM6, PLAC8, AVL9, BANP, WHAMM, AMPD2, PFDN1, IL6, ARHGEF7, ZNF670, OAZ3, SLC7A5, NFE2L1, ODAPH,
PIWIL4, ENOSF1, RUSF1, C1orf74, BEND6, SNAP23, ENDOG, RIC1, ARFRP1, CBY1, RAB14, IL40, EEF1AKMT4-ECE2, HEATR3, STX2, KAT5, FUBP1, IFI16, ZMAT3, METAP1D, DGCR8, RAB12, PRKCZ, HEATR5A, ARHGAP29,
CNOT1, CPAP, ABCC5, SLC17A5, TNPO1, NUDT15, POFUT1, GSK3A, RECQL, KAZALD1, CRADD, ACBD5, HIGD2A, POLR1G, ERICH6, CENPN, TTC19, AGR2, H2BC15, SARDH, MICB, CLK2, OST4, EIF4B, MYO1D,
DCAKD, COX10, CDK2AP2, CCDC93, EEF1B2, CHIC2, MRPL33, FSIP2, CYP17A1, ORC5, NECTIN2, RTF1, POLQ, HIRIP3, BEGAIN, CUL4A, BRD3OS, PRDM4, CDK6, SAMD10, TASP1, TMPRSS11E, PISD, TESK1, RAD54B,
OSMR, NR2C1, TOR3A, RBM48, KRT19, DNAJC27, SMAGP, CALM3, ORC1, HSD17B7, MPPE1, NUCB1, RIC3, PPT1, WWP2, TIGD4, AKT3, DEAF1, SERPINI1, RPS7, EPB41L5, CAMTA1, RPLP1, PRR3, CIAO1,
GOLT1B, C3orf52, TIMMDC1, COPS5, NIT1, DNAJB1, ZCCHC4, BARD1, LEMD3, MRPL28, HADHA, LIMA1, BRK1, FOXRED2, ABHD11, DYNC1H1, DHX8, KGD4, UFD1, DDX23, TFR2, CUTC, TTC7B, RNF180, ZBED6,
FAM168B, CCDC71, SETDB1, RPL13, H2BC9, ENOPH1, PNPLA6, IL1RN, SDHD, FNTB, GRK2, PRKDC, ZNF384, GPR146, RPL34, NPC2, EID2B, NQO1, TCFL5, BNIP1, ITFG1, RHOT1, NLGN1, RPL22L1, MAP3K12,
TPMT, SLC25A3, PPP1R11, ZNRD2, POMK, CD151, CERS4, KLHL20, ZDHHC1, SFR1, ATPSCKMT, RHOG, HOXB5, H1-2, ZNF709, RGMB, ZFP57, PRAG1, DNAJC28, EPB42, PGAP6, MDM2, EIF4EBP3, RNF123, FNDC3A,
ZNF571, EGF, MAP2K2, RAB30, TIMM10B, DTWD2, SAR1B, CST8, PLGRKT, MAD1L1, ACOX2, TTC33, DUT, ZNF559, CDK19, PITRM1, RPL15, H1-1, FOXK1, ZNF502, NCK1, ZBTB9, UAP1, TMEM184B, GMPPA,
GDF15, HAGHL, TLNRD1, STUM, SRD5A1, SCAMP3, ZNF567, ZNF696, PIGO, CCM2, DTD1, CASP8, RCCD1, PRR34, RERE, ING5, ZNG1A, LY6G5C, PTCD3, NMRAL1, SLC71A3P, XPNPEP1, BMP8B, VCP, UBAP1,
NCOA5, FANCG, PHF14, CCDC32, SHARPIN, POLR2M, DOT1L, EPN1, GLTP, NECTIN4, CDPF1, RNF44, VMA12, SMYD3, MFSD11, KLHL17, OXA1L, LTBP1, FBXO38, RPS5, WDFY1, EXOSC10, ATN1, LSG1, ATG101,
CISD1, RPS10-NUDT3, SLC37A3, HSPE1, TOLLIP, TERF1, TRIM16, TLR1, WNK1, SMIM10L2A, WDR18, ZNF268, NFKBIB, CLCN7, RPF2, MLEC, ZSCAN16, CFAP96, SUGP1, MRPS27, DOCK7, TRMT10A, SAAL1, TOMM6, CNBP,
DDX5, ERVW-1, TEX261, GPR137, PKNOX1, ENPP2, MAFG, LTB4R2, TENM1, GVQW3, GJC1, INPP5E, NFE2L2, MT-ND4, CLTA, TRIO, GFAP, DDX46, DEDD2, FERMT1, ATF6B, RPL17, INTS14, C1D, PTMA,
ARHGDIB, AP2M1, DDX59, ANXA9, DDX3X, CHCHD7, ZNF445, SMIM19, MBD2, RIOK2, ESYT1, FOXN3, UST, NUP133, TOR1A, ERBB3, GPHN, THAP12, SLC44A4, ACVRL1, CATSPERG, SNAPC4, C1orf35, GTF3C1, IL31RA,
RAB6A, TLR6, GSX1, SACS, EXOC5, HSPA1A, ROBO3, FKTN, DCLRE1C, TRIB3, WDR19, IFIT2, CITED4, RSRC2, CMTM4, DCUN1D2, SMG5, TAF1D, GNPAT, PRKAR2A, ATRAID, WRNIP1, MRGBP, MPP3, RPL18,
SH3KBP1, SYT1, ALKBH2, CSTPP1, DCTPP1, OSGIN1, MPDU1, ZNF615, MYO1B, MRPS18C, EFL1, THAP1, ZNF81, CTNNBL1, ZNF326, ZNF32, PGAP3, PACS1, RMND5B, ZNF185, PRDX6, MATCAP2, NQO2, MMP3, DUSP2,
TECR, UPF2, SNRPA1, CCDC59, PRR11, HS3ST2, SHLD3, HSD17B3, DHX38, SPTAN1, TRIOBP, GABPA, MIDN, HYAL1, MFNG, SERPINB2, KEAP1, MICOS10-NBL1, H3-3A, PDCD2, NUDT18, TRMT44, C8orf33, ZNF529, PSD3,
CNOT9, ZNF354C, DTWD1, LARS1, RPUSD4, ZNF761, VXN, ADAP1, PLCB2, STC2, PHYHIP, PLPPR1, KIAA0232, ANKRD6, ENO4, DENND4A, SERTAD4, SENP3, SOX9, PCGF1, PGF, RAB18, KLF13, LRRD1, MAST4,
IQANK1, ZFP62, PIM1, MBD3, MEIOB, ZNF324B, RPL28, CADM2, MON1A, HDAC9, CBLL1, RB1, ZNF483, TRPC4AP, MATR3, GPT2, TSSC4, PEX14, KCTD11, ELMO3, COG4, EEF1G, CNEP1R1, MCC, LIG1,
ARHGEF33, ANKRD2, MYL12A, FAABTP, ZNF451, CCDC3, TNRC6B, SRXN1, ZXDC, RHOQ, PRNP, HDAC10, PAQR4, FAM193A, GLT8D2, LYSMD1, SMAP1, CHRNA6, STAT1, GOT2, NCF2, KAT8, NRG4, SKIC3, FAM20B,
PLAT, C11orf65, TRMO, ELP4, SYNPO, CCDC167, CCDC137, SUSD4, ECM1, NOL10, SRP72, GNA13, ARHGAP12, CASKIN2, MED9, CDA, GRAMD2A, BMI1, LDLRAP1, UPF3A, ZNF460, JTB, PIK3C3, PLN, TGM2,
ZNF385A, BCL3, MORC2, DCPH1, EYS, CSNK1A1, EDDM13, RPS4X, CABLES2, LRRC71, SPHK1, FHAD1, EBNA1BP2, ZNF562, TEAD4, KMT5B, FLOT1, DNAAF5, FASTKD3, TRIP4, TTC22, RPP21, C11orf98, CALCRL, GCSAM,
PPP6R2, CRYGS, ZNF574, AP1M2, TMEM181, MMACHC, FANCD2, ZFAND5, COX7A2L, IFT88, PRPF38B, ALKBH5, ZNF23, FBXO32, RCOR3, COX6C, LIN54, RNF6, PAPOLG, C2CD2L, RPL27, ZNF471, SLC8B1, STAM2, HERPUD2,
CDHR5, SPRY1, SNRPF, AIPL1, ZSCAN5A, LRRC41, GRB2, MLF1, NAGK, TNFRSF10B, MBD6, DFFB, OPN3, XPNPEP3, SOS1, STK11, DCP1A, KLHL27, BCKDHB, ADGRG1, UQCRC1, SLC60A1, GPS2, KRTAP4-8, UTP4,
SUPT16H, ARID1A, MAD2L1BP, PSMC4, ZWILCH, PLEKHF2, BICRA, CARS1, DSCAML1, VWA8, H2AC14, FIGN, HES4, PKMYT1, RPSA, CMIP, DYRK1B, FAM86C1P, KRTAP2-3, HIKESHI, FBXW8, CISD2, GCA, PDIA5, FAM131A,
DPH2, TP53AIP1, ANAPC16, UGP2, GGA3, RC3H1, PNN, STIP1, MISFA, FHIP1A, GAB1, PRDX5, OSBPL6, FNBP4, MAP2K5, ZBED8L, ATP6V1F, ARID2, TRMU, ZCWPW1, YIPF7, PTPN11, CLPTM1, TSC22D3, ADM,
NRBP2, DNAH5, TOMM40, PLEKHG1, ADAM17, TUBA4A, KLHDC8B, NUDT2, TANGO2, NSUN7, PIK3CA, IQUB, SESN2, PPP5D1P, ZC3H14, PKN3, ARL8B, CCDC190, TTLL7, TMEM131, SETD2, HNRNPR, UBQLN4, ANXA1, ZMYND11,
CIPC, MAU2, SPMIP8, ZNF514, RLIM, AFG3L2, CAPN7, HDAC11, HSPH1, DRC3, SLC12A8, FGFR2, TAF12, TECPR2, ZNF623, ARHGAP11B, DLGAP1, MTERF4, EPC1, MRPS33, FGF8, GAN, LONP1, ATG7, CCDC148,
TAF4B, DKKL1, SMG7, CAMLG, ARPC1A, PDZK1IP1, MRPS18B, RPL36, ARRDC1, CDC25A, CAVIN2, DCTN5, CATSPERD, POLR2G, AHR, ALG5, LYPLA2, FMC1, BRIP1, CLPB, NUP37, ABL1, DHX15, AFF1, TESMIN,
UCKL1, ZNHIT1, LSM12, SUCLG1, BTAF1, RPS3A, SMARCB1, PPM1N, CLCA2, WDR55, RWDD4, SYT11, DSN1, VAMP3, DNAJB5, ITSN1, SMU1, CLIP4, TRAPPC2L, PIP4P1, SEZ6L2, ZNF786, HAVCR2, KLF5, MTIF2,
RAP1GAP2, GET4, NOA1, FAN1, PIH1D2, HTRA2, ALYREF, ATP6V1C1, GDF9, CS, FYB1, TMEM263, SMURF2, USP19, NDUFB7, FUCA1, AP4B1, C12orf57, GPHRB, ADHFE1, RUFY1, KLRD1, BMP1, PLEKHA8, GTPBP6,
LRWD1, COPS2, VAV3, TARS2, OGT, ATP4A, PRKAG2, CROCC, TMEM62, HOXA5, C10orf55, YY1AP1, PLXNB1, ESCO1, PPIL3, C1orf21, DPP9, OXR1, EPM2AIP1, PINLYP, TGFB1I1, RNF14, ERLIN2, OPA1, EMD,
CAB39L, BRAF, NT5DC2, BLOC1S4, ACTR5, INTS8, DBT, MYG1, SLCO2B1, TYW3, TMC4, TMCC3, EEPD1, TXNDC17, SNX24, DDX19A, FXYD5, RALB, ZNF777, ZC3H3, NHLRC2, HSP90AA1, ZNF839, ABTB1, LRP12,
DNAJC2, RNASEH1, SARS1, LRIF1, RARB, USP14, BTBD9, ZKSCAN8, HIBADH, OLFM2, TEFM, RNF146, ZC3H6, NDUFB4, MAP3K4, METTL22, RPAP2, SGMS1, MACROH2A1, ARIH1, OLFML3, AFG1L, EIF3K, RBAK-RBAKDN, RAB1A,
GDI2, RRAS, ARMH1, PPCS, POC1B-GALNT4, ZNF774, PCNX4, USP49, RUSC2, SLC38A6, NDFIP2, POLDIP3, MMRN2, SSBP2, GSDME, TOP1, ZNF318, COMMD4, MRPL51, IMMP2L, TARBP2, ARSD, PTS, ZNF512, FAM182B,
UPRT, SLC48A1, ITGB4, VEZF1, SLC4A7, MON1B, SYNJ2BP, CCSAP, NAV1, SNX6, FDX1, OTULIN, CAPRIN1, CLN6, NBPF11, RPL36A, BRI3BP, PHLDA3, ARG2, NSMF, POLH, CFAP263, FHL2, BSCL2, SMYD5,
BACH2, APAF1, AGFG1, ZBTB25, KIF12, MRE11, C5orf24, CALR3, PI4KA, THBS2, C1orf56, VPS50, THSD4, SCAND3, ACAT2, SRGAP2, LUZP1, METAP1, CDKAL1, PSD4, CPLANE2, ZNF329, DYNLRB1, EMC6, PHTF2,
CLDN1, PSPC1, EFR3B, PARD3, POFUT4, TEX2, C1orf53, PLD2, CLEC2D, SIRAL1, ZNF845, ROBO4, MAP4, TRIM44, TEAD1, LAMA3, LOXL3, SFXN2, VPS37D, SLC1A3, TTC12, C16orf95, COIL, LZIC, MRPL44,
MLC1, HSPBAP1, ZNF778, ABCF3, TEX14, BRMS1L, CYB5R2, EXOC1, KCNB1, USP1, GBA1, ENTPD6, RFWD3, DHDH, TRAPPC4, ATP8B3, SERPINB5, BCDIN3D, DAPP1, ZC3H11A, CEP120, COP1, SMYD2, RPL21, HMBS,
HSPBP1, FRS2, POLR3D, WASF3, CFAP58, KLF4, FOSB, PKP4, PTK7, YWHAG, ATP5MK, FCSK, PHF20, TRABD2A, PYCR2, ZNF667, PEAK1, WDR72, ISCA1, EFCAB7, TMEM101, MSLN, RNF19B, TBC1D22A, PPAN,
DHX36, YKT6, SPTBN2, CCDC28B, ZNF12, ZNF775, LMBR1, AHI1, BUD23, FPR1, NEK10, GBF1, MAN2B2, REEP4, UBE3B, CLASP1, USP8, TMPRSS4, EIF2A, CSNK1D, SPATA20, KRR1, ZNF700, CENPS-CORT, TMEM87A,
DTX2, SNX3, ABRACL, NARF, STPG1, TRMT2A, DTHD1, EHF, SPATA1, TSNAX, GBP3, TMEM256, CDC37, CNOT2, MAFK, SCN3B, SESN1, PDE4A, WIZ, TMEM214, PRKN, ERCC8, HDHD3, COXFA4L2, VPS54,
OMA1, PRCC, TSPAN6, MRPL10, NDUFB6, S100A4, ZNF8, SCAMP1, ERG28, NFXL1, AFDN, NR2C2, CENPU, ARHGEF37, DCLRE1B, MT-ND2, ANAPC7, SNIP1, CYP20A1, PPP1R8, ZFP82, POLR2J3, TMEM192, PSMG3, SNRPE,
PRKAR1A, CFAP74, SLC2A11, PPID, NDP, PAK1IP1, IZUMO4, ING1, SMAD1, COX6B2, FEM1C, SART3, C1GALT1C1L, GFUS, CRAMP1, MRM1, NDUFA5, PIK3R4, FBXO4, KNOP1, ZFP91, PKD1, ZNF480, FBXO9, DHRS3,
NUP205, POLD3, ADI1, DNAJC25-GNG10, TMEM120B, GPS1, CARD11, ARSK, ATMIN, RIN1, TTC1, LRR1, CCDC117, JMJD7, TMOD1, KRT6B, CCDC91, STARD3, RABEP1, SRSF1, SRF, SEM1, KIF2A, SRSF8, NME1,
MMP19, CZIB, ATAD2, IFIT5, BAIAP2L2, ZNF90, LSM4, BIRC3, SLC30A7, MAGIX, PXMP2, ZNF684, LMBR1L, TOP2A, BIRC6, ZBTB37, PRPF31, RNF19A, PABPC1, MKRN1, OSER1, ARL15, UBA5, ZNF436, NDUFS5,
CORO7, ACTR3, NHP2, ZNF337, ZCCHC2, IFIT3, FLYWCH2, CCNB1IP1, TOM1L2, CDK3, OXNAD1, SOCS4, ASB14, PTHLH, PHF6, SOD2, DEPDC7, LYPD1, RFX2, NOCT, ATP6V0A1, ZMYND12, GRAMD1C, CDKL3, B4GALNT3,
IFI30, SLC31A1, SLC7A8, VSIG1, MED24, PGAP2, SEMA5A, BAG4, ASB3, AGFG2, VMAC, DNAJB11, ZSCAN25, RAB8A, PTCH1, EXO5, C17orf75, FCRL4, NUP85, PLPBP, UTY, CDHR2, VPS11, CRELD2, PPM1D,
ACP2, MROH9, TPD52, SNRPB2, CMC4, LZTR1, HSPD1, DNM1L, LMCD1, PAAT, SPX, IER3, STXBP6, USP44, PACSIN1, TK2, KLRC1, IDH3G, VPS35L, VCPIP1, ZNF334, MTCH2, RAB33B, CFAP46, HDGF,
GBA2, CEP170, YWHAB, PRDM8, MED26, ZNF865, ARF3, RNF43, SIL1, FBXO42, PAFAH2, SOCS5, PRCD, DLX4, UBE2K, BRAT1, FAM25C, ISOC2, TUBA1B, NOXA1, GTPBP10, BEST3, CNN2, STK38L, DMKN,
ARPC4-TTLL3, ERCC4, FAM53B, LYSMD3, MIGA2, ZNF563, TRAV2, PTPRH, DHX33, TNNI3, DRC2, RAPGEF1, TMC1, GNL3L, ASB8, WDR11, DTX4, OSBPL9, FBXO7, FBXO30, TPT1, TMEM248, HOMER3, INHBA, SYS1-DBNDD2,
SPINDOC, TFG, HSD17B12, PLXNB3, TARS1, IPO8, NUP43, BRICD5, CDV3, CHURC1-FNTB, JOSD2, BCKDHA, FOXK2, HMGB2, NCKAP5L, IPO4, ADIPOR1, LRGUK, NEIL2, XRCC6, FDXACB1, GCDH, SH3PXD2B, RAB24, ROCK2,
TRAF4, HPS3, THYN1, RBMS1, FAM161B, ZNF260, LAMA1, OFCC1, SEC13, DDX52, CENPL, TPP2, LDHB, CARD19, NECTIN3, ATP2C2, TAS2R50, TTC7A, SIX2, TCF7L1, TSEN34, ZNF718, PPM1B, CCDC85B, FRMD4B,
HOXA10, BROX, SRRM5, FAS, ZC3HC1, CYP46A1, TIGD6, SH3BP5L, H1-10, DALRD3, TP53BP2, CAV1, PLEKHG3, PLA2G4F, KIF13A, PALS1, VMA22, TMBIM1, XIAP, RALY, PPP4R3A, TMEM33, PALB2, RAMP1, RNF222,
PRSS45P, THOC3, CACUL1, DYNC1I1, THG1L, KCND2, GNAS, PRC1, GTPBP4, DENR, HNRNPM, ORMDL3, DDB1, CREBZF, ZNF624, CLMB, GTF2B, PROM2, SLC25A19, TSPYL1, STX3, TBK1, LNPEP, FCHO2, ALCAM,
IFT80, TPM4, HNRNPDL, RTN4IP1, MKKS, H2AC11, OIP5, CALR, RGS3, GSDMD, PIMREG, ANKRD54, PSTK, PTP4A1, ATP5F1D, MYCBPAP, NMRK1, CCN1, FZD3, IPO9, KANSL1L, EFNA3, CSNK2A1, NTNG1, TONSL,
PCDHGB7, IQCE, PAM, ZNF682, TM2D1, VARS2, RUNDC1, ZNF772, TIMM8B, STMP1, TMEM237, PLPP5, TRAPPC2, TBX3, NOM1, RPS27L, HECTD4, TGM5, MMS19, STYK1, ATRN, HSPA5, STYXL1, EWSR1, SLC19A2,
NR1H2, ZC3H7B, TPCN2, ACTR8, GRPEL2, RTL10, TMEM167B, RAB5A, FBXL14, SNX32, COX7A2, SPAG8, EIF2B3, PAICS, KLHDC3, TMEM42, CCDC92, CAMK4, MTRF1, THNSL1, CTSV, DOK1, CCNF, SLC39A1, TACC3,
SLC19A3, NCOA7, SF3A2, MBNL2, ZNF143, PC, ANG, NSG1, PPIL1, COASY, PIERCE1, MRPS11, DVL2, ZZEF1, SH3TC1, FBXO48, NUDCD3, PARL, GNG7, PLBD2, CFAP97, ESRP2, BOC, TUBB3, CCDC83,
ANXA2R, KIF20A, PEX1, LRRC40, SNRNP27, ZNF146, CCDC28A-AS1, ZNF544, FLVCR1, NDUFB11, NDUFV2, USO1, RMND1, LONP2, ZNF148, MKNK2, C14orf93, ADAM15, CEP97, ANKRD35, HECTD1, PRUNE1, PNPLA1, MAP6D1, CCNT1,
RPUSD1, GOLGA1, KBTBD7, PXN, SEC22C, CCNE1, CKAP5, MRTFA, LURAP1L, WBP2NL, IRF9, DSP, CELF1, POLR1H, PRDM1, KCNIP2, PIK3IP1, TFAP2A, CNOT10, G3BP1, RXRB, TYRP1, CXorf58, EMC4, ABCG1,
TIMM17A, PHOSPHO1, CKAP2L, RHOA, SLC6A8, CCDC125, ACO2, TENM4, PTGFR, RPL10, ZNF217, CBLN3, RASSF5, CLCN3, DEPDC1B, PHIP, PRXL2B, FUS, UBTF, HMGA1, SEMA3C, LCN8, NKIRAS1, RPL36AL, COA3,
ELK3, RRM1, FBXL20, PTGS2, HHIP, CRTC2, AKIRIN2, MRPL52, CNPY1, KRT16, COQ10A, BECN1, SLC2A14, CCDC51, BCL2L13, OS9, SFI1, SLC7A6, SQLE, C19orf47, ADGRF5, GARIN1B, HINT1, SEMA3D, CARS2,
TDRKH, NUDT16L1, SMPDL3A, TINF2, CNOT6, DYNC1LI2, SLC7A7, SEMA3A, ATG9B, RNFT1, LRRC42, TM9SF1, IGSF8, RAB3A, ZNF324, HAP1, CRIPAK, NEMP2, GNPDA1, PCDHGC3, AGGF1, TREX1, VASP, ZW10, EIF5,
SNX18, ELF4, PGRMC2, SNAPC3, TPD52L1, ANKRD42, POMGNT1, IMMT, PMS2, OTUD1, C12orf60, CTNS, PEX3, FIZ1, RBM47, RAB37, POLD2, GOLPH3, TOB2, EXOC8, MUTYH, EEF2K, TLE2, RNF11, KIFC3,
TMEM208, CEP57L1, RNF7, CDH23, HLA-DMA, MPP2, ADNP2, PROCR, KLHL23, TMEM82, CCZ1, NCOA1, SLC67A1, TRAJ24, MRPS14, POLR3G, PUF60, RETREG2, MRPL11, NOL7, PPHLN1, SLC31A2, ZFAND6, SH3GL3, HGS,
U2AF2, SREBF2, HMG20A, PITPNM2, SUGCT, DSTN, ZNF511-PRAP1, CREB5, ZEB1, SLC25A5, L3MBTL2, CTDSPL2, CHML, IFT74, EIF2B2, CFAP20DC, AHCYL2, TINAGL1, ANAPC2, ALDH6A1, CDC42EP1, RNF126, EIF3H, SLC37A2, PHF19,
DYNLT2B, SLC30A9, FBXL19, MGMT, NTAQ1, C3orf36, HMGXB3, ASGR1, TALDO1, SUSD1, STRBP, SNX10, RPUSD2, KIAA1191, SP100, GFI1, VRTN, COL7A1, PARS2, ADGRG6, EDEM1, PPP3CB, GTF2H5, PAXBP1, GOLGA8A,
TSC22D4, SUPT4H1, NRN1L, SLC6A11, FASTKD5, QTRT2, STX12, RNF31, ITGB1BP1, MROH1, TMEM143, BICD1, U2SURP, RNF24, ATP6V1G2, LAMB4, NIT2, ZNF610, BCR, CAD, WDR45B, TPM3, ROGDI, THAP2, BCL2L12,
AIMP2, ZMYM3, PCGF6, TAF1A, AKR7A2, CFL1, PCCB, HAUS4, TEP1, SLC41A2, OAT, GEN1, SMIM8, SNUPN, GNL3, PROKR1, NPRL3, ZNF646, TMEM198, LAMB2, DENND5B, FARP2, TBC1D16, INPP5K, ABTB3,
MARCKS, ABHD17A, TMEM14C, FASTKD1, LRIG1, RHCE, SNX21, ARPC4, CCZ1B, REPIN1, NFIC, TSLIG3A, RNPS1, GEMIN4, PLOD3, ZBTB43, SIK2, NUS1, ANKRD36B, CPQ, ARL5B, PIGX, PARD6A, RAB11B, AGA,
CHMP1A, RMI1, SP4, DDX28, STK32B, PPRC1, NMD3, PLA2G12A, TRIP10, BORA, MRPL54, ACTB, SLC66A1, PSMA6, NOX5, ITGB8, PLXNA4, SPTSSA, CWF19L1, NDEL1, IMPA2, LMTK2, DAB2, PLS1, SLC30A4,
ANKRD13D, SEC62, MICAL3, CTNNBIP1, PRSS22, ZNF488, ZNF79, PARP9, SUZ12, ACOT8, DMXL2, CAST, TG, TTC13, USF2, SLC25A40, CLEC16A, SEC16B, NIPBL, CCNL2, ZBTB24, NUP155, TM9SF2, WIPI2, MYO1C,
CACYBP, IST1, BET1L, NOL8, CNNM3, RPS21, RNF26, MIR1915HG, ANKHD1-EIF4EBP3, PIGP, ABHD10, BLOC1S5-TXNDC5, RPRD1B, ZNF790, CYB561D2, CDK5RAP2, METTL25, GTF3A, CDC14B, CAPG, RACK1, LUC7L, P4HTM, ECSIT, NUDT17,
USF3, SNORC, ACVR1B, HNRNPUL2-BSCL2, NDUFA10, TMCO6, ATP5MC1, AADAT, TMEM144, IDH2, GOLGA3, PRR12, RPP14, TM7SF2, ABHD18, EXOC7, PLEKHF1, RNF227, SLC39A14, COBLL1, NBL1, RNF39, BAIAP2, CCDC192, ACTA2,
CHRNB1, ETNK2, IFI6, ST6GALNAC5, ANKRD18A, COTL1, ITPR2, MARCHF10, XPO6, ANKRD10, RBMS3, ZNF672, JUN, RAB3IL1, ETNK1, HYPK, CASTOR1, TRIM59, GAS2L3, TOB1, TRIM9, ZDHHC24, GEMIN5, NARS1, THOC2,
TBC1D5, TNIP1, NEURL3, TMEM134, DNPH1, PEX39, B3GAT3, RPS25, SUGP2, EIF2B5, ADRA1A, RUNX1, WDR6, ILRUN, NHSL1, UBL7, PUS7L, SNX13, CBR4, ANGPTL6, CCDC169, SAXO1, COA7, CDC42BPB, PPARD,
AATF, RBM28, ZNF189, S100A3, C7orf25, TUBB6, DNAI4, EPB41, LRRC1, C1orf50, NIBAN2, TRIM46, SPNS1, ANXA3, KATNAL1, BMP4, SHTN1, MDP1, ZNF197, SYNJ1, ZNF813, EPO, ING3, TIMP1, EGR3,
ATRNL1, TBL1X, EMILIN2, FARS2, BLTP2, SMG8, MAP4K2, ABCC3, ZNF570, SUN1, FGFRL1, TOMM70, WDR76, B4GAT1, NAPG, OTUD4, PSEN1, MOGS, ZFP36L1, IGLV1-51, CANX, ACAP3, CYYR1, DNM2, CMPK1,
SCLY, APOBEC3D, CYB5B, SLMAP, IL1R1, KIFBP, SLC2A8, EXOC4, CDC20, VPS36, PPM1F, DDX1, MTMR3, IMPDH1, CFAP221, PKP1, C17orf100, PLEKHA1, PSMB7, SPACA6, HES2, TUFT1, NDST1, RPF1, UBA2,
POT1, RALGAPA1, ZNF784, EVC, AKR1B1, S100A2, SARAF, SOX5, PARPBP, GSE1, WDR38, GBE1, SMPD1, ANKZF1, INO80C, RGL2, CSTF3, NAT10, DCAF6, MCM9, ZNF76, GALM, DNAAF9, LCN12, GAREM1,
IRAK4, KLHL18, TMEM200B, EIPR1, TRIM56, SAMD12, ABL2, DOCK8, SPA17, ZBBX, PPA1, DNTTIP1, HEMK1, NFE2L3, FAM219A, PDCD6IP, CCDC194, SPATS2, SGSM3, AHNAK, TICRR, STAG1, ATP2B1, SRSF3, CDHR3,
PPP2R5B, IFRD1, HYOU1, XXYLT1, KLHL7, DNMBP, ACSBG1, CENPW, RBAK, ADAP2, S100A16, CKB, ETFA, CNPY3, HSD17B8, CSPP1, LPIN2, PIWIL2, NFATC2IP, VPS28, TOR1AIP1, TUBD1, SMIM13, FYTTD1, NFKBIA,
ZNF496, KCNT1, CEP250, UBA7, LZTS3, C6orf89, HAX1, RNF213, TROAP, ZNF787, BRCA1, ODF2L, MZF1, GADD45B, KDM2A, WWC3, POLN, SLC16A5, IFRD2, SSBP4, ZYG11B, MAN2A2, SLC38A12, WASF1, ZNF717,
SULF2, ZNF814, FAM91A1, PLEKHA6, SAMD4A, FAM3C, MIGA1, EZH1, PYGB, FBXO6, MED17, RNF130, C4orf51, DIAPH2, LTBP4, FOLR3, GTSE1, UBE4B, ZNF707, DNAJC10, FAM221B, STXBP1, PQBP1, LIN37, C2CD3,
HTATSF1, SUDS3, TBL1XR1, MPZL2, MPLKIP, SAXO5, PXT1, FAM186A, ZHX1, CHERP, DNASE1L1, UBE2G1, NTNG2, YOD1, FMO1, ZDHHC17, RAB39A, FBF1, ANKRD31, TOR1AIP2, PTPRG, SLC39A7, TMPRSS11F, KHK, BCL7C,
B3GNT2, PDHX, DPYD, BTC, PRP4K, TBC1D14, BNC1, RHOBTB3, TOMM20, TBC1D7, MECOM, RASSF1, KRABD5, EIF6, ESPL1, CAPZA2, MIEN1, RPS8, NEIL3, BABAM2, CEP83, IDH1, HNRNPA0, FGF5, ALB,
FAM229B, TEX30, ZNF664, YJU2B, NBEAL1, CCN5, TRAJ23, TTC3, EML2, ESAM, KDM4B, DOLPP1, KATNAL2, ZBTB26, RBM7, SMARCA4, NOB1, TGS1, DNPEP, MASP2, CABP1, PHGDH, DRD2, PATL1, ERP27,
CARD14, GRAMD4, EDEM2, SH3BP1, POLR1F, FAM174A, RNF13, LSS, YWHAQ, SH2D6, GPATCH11, ATG4C, VWA3B, ZNF736, COX5A, LRRC47, LEMD1, SPATS2L, PDE7A, ZBTB18, DLST, LAMC2, ZNF84, NCOA6, FBXL3,
TCAIM, VGLL1, EIF1AX, GTF2A1, SLC12A9, WSB2, SPOP, DCAF17, STK35, NDUFA7, PFDN4, ZNF649, ZNF791, ATP6AP1, QKI, RPL7L1, SMC3, TGFBI, SDAD1, ZNF223, TTF2, SLC25A11, TMEM132A, ZBTB34, AXIN2,
LAMB1, MAP4K3, ARRDC3, PAFAH1B3, SRP54, DSG3, SH3BGRL2, CFAP298, ARLN, SLC35F2, DGAT1, MCRS1, ERGIC1, PEX11B, PCLAF, CDK7, MANSC1, IL1RAP, TMCC1, LANCL1, ZNF594, YIPF3, WDTC1, MRPS23, SLC35E1,
OR10S1, TCEA2, CPSF4, SWSAP1, RUNDC3A, PDZD11, NCBP1, GPN3, ATP6V0C, PMF1, ZNF317, IL6R, PUS7, VAT1L, HSD11B1L, SLC15A2, ARAP2, RHBDF1, PPP2R5C, DLX3, RFX3, EHMT1, ITSN2, CD63, MSH4,
CPVL, UQCRQ, DIDO1, PIP5KL1, FAM47E, CCDC90B, EIF3F, CTNNA1, IFT140, AMACR, PLCD1, MED15, VARS1, WNT5B, MEST, SAT1, DZIP3, SPATA2L, KCTD13, ZNF490, SYNCRIP, ARPC5, PAK6, MAP2K3, MEIS2
